Organism: Mus musculus
Source: Gene Ontology annotations
Aspect: biological process
Evidence codes: IDA direct assay; IEA electronic annotation; IMP mutant phenotype; ISO sequence orthology; ISS sequence or structural similarity

Genes annotated directly (4):
- Armh3 (armadillo-like helical domain containing 3): acts upstream of or within, IMP PMID:36921576
- Cgas (cyclic GMP-AMP synthase): acts upstream of or within, ISO | involved in, IDA PMID:39322678; IEA; ISO
- Ddx41 (DEAD box helicase 41): acts upstream of or within, ISO | involved in, IEA; ISO
- Sting1 (stimulator of interferon response cGAMP interactor 1): acts upstream of or within, ISO | involved in, IDA PMID:37832545; ISS; IEA; ISO

Genes annotated directly: acts upstream of or within, ISO (24):
- Map3k7 (mitogen-activated protein kinase kinase kinase 7)
- Marchf5 (membrane associated ring-CH-type finger 5)
- Steep1 (STING1 ER exit protein 1)
- Ppp6c (protein phosphatase 6, catalytic subunit)
- Zdhhc18 (zinc finger, DHHC domain containing 18)
- Tbk1 (TANK-binding kinase 1)
- Zdhhc9 (zinc finger, DHHC domain containing 9)
- Trim56 (tripartite motif-containing 56)
- Pcbp2 (poly(rC) binding protein 2)
- Rnf185 (ring finger protein 185)
- Trex1 (three prime repair exonuclease 1)
- Aars2 (alanyl-tRNA synthetase 2, mitochondrial)
- Cul5 (cullin 5)
- Tab1 (TGF-beta activated kinase 1/MAP3K7 binding protein 1)
- Lyplal1 (lysophospholipase-like 1)
- Btk (Bruton agammaglobulinemia tyrosine kinase)
- Rnf7 (ring finger protein 7)
- Rictor (RPTOR independent companion of MTOR, complex 2)
- Banf1 (BAF nuclear assembly factor 1)
- Spsb3 (splA/ryanodine receptor domain and SOCS box containing 3)
- Prkdc (protein kinase, DNA activated, catalytic polypeptide)
- Kat5 (K(lysine) acetyltransferase 5)
- Aurkb (aurora kinase B)
- Akt1 (Akt serine/threonine kinase 1)

GO term: cGAS/STING signaling pathway
The series of molecular signals initiated by the binding of a double-stranded DNA or RNA from another organism to cytosolic cyclic GMP-AMP (cGAMP) synthase (cGAS) that activates innate immune responses through production of the second messenger cGAMP, which activates the adaptor STING.
Identifier: GO:0140896
Parent terms: is a cytoplasmic pattern recognition receptor signaling pathway
